Gene set: cell proliferation in forebrain
Species: Homo sapiens
Database: Harmonizome dataset GO Biological Process Annotations 2023
Description: The creation of greater cell numbers in the forebrain due to cell division of progenitor cells. (Gene Ontology, GO_0021846)
Link: http://amigo.geneontology.org/amigo/term/GO_0021846
Set type: biological process
Association: gene-biological process associations from curated gene annotations
Measurement: association by literature curation

Genes (11):
- AKNA (AT-hook transcription factor)
- CEP120 (centrosomal protein 120)
- DOCK7 (dedicator of cytokinesis 7)
- HOOK3 (hook microtubule tethering protein 3)
- KIF14 (kinesin family member 14)
- MBD1 (methyl-CpG binding domain protein 1)
- NUMB (NUMB endocytic adaptor protein)
- NUMBL (NUMB like endocytic adaptor protein)
- SIX3 (SIX homeobox 3)
- WNT3A (Wnt family member 3A)
- WNT7A (Wnt family member 7A)
